Transcription factor: ZNF114 (zinc finger protein 114)
Species: Homo sapiens
Database: ChEA3, ARCHS4 co-expression library
Content: the 300 genes whose expression follows the factor's most closely across public RNA-seq samples

Co-expressed genes (300):
DKKL1, TMEM266, ISY1-RAB43, ZBTB8B, TCF23, ZFP42, NOP9, MINK1, PPP1R9B, TLN1, UPF1, FAM120A, ATXN7L3, PKD1L2, OR7D2, BLTP2, TAOK2, SH2D3A, CA5A, FAM221A, U2AF2, KDM5C, TLE5, KIR3DX1, NUCB1,
APH1A, NANOG, ZNF713, GANAB, KLF13, ANXA6, IZUMO2, SZRD1, HCAR1, NFE2L1, ARHGEF2, CHMP4B, PRRC2A, PBX2, MYH9, PCDHB11, RNFT2, PRR19, GNB1, PPP5D1P, INPPL1, ATP1A4, MOGS, MOGAT3, ZNF674,
EHBP1L1, SERF1B, TRIM73, SBF1, CFAP92, SPINK9, ZNF850, ZDHHC5, ZNF793, FAM168B, SH3BP5L, MORN3, HNRNPUL1, BAG6, TMEM105, TSLIG3C, ZNF774, ZBTB7B, ZNF843, AP4S1, PRKCSH, AKT1, PICALM, SNRNP70, TMEM259,
EEF2, ZNF716, GNAI2, MSN, ANAPC2, CATSPERG, SLC14A2, LAMP1, SCLY, RPAIN, PRPF19, RAPGEF1, ZBTB3, RAB5C, PDCD6IPP2, SUN2, ZBTB8A, GNB2, PAAF1, PPP6R1, KCTD19, LASP1, PLEKHD1, DNAJC5, OLA1P3,
P2RX5-TAX1BP3, GLB1L3, CPT1C, CIC, ZNF891, PRKACA, CHPF2, GRK2, PCDHB1, FAAP24, NPFFR1, HNRNPL, PLEKHM2, SDF4, ZNF556, TLCD2, NEURL4, SEPTIN9, ZNF320, GRINA, PCBD2, ACKR2, USP19, WDR1, ZNF665,
HDLBP, KHNYN, CMTR1, CCNB3P1, SUPT6H, ACTR2, ARF3, SP1, LYRM4, RBM22P2, LENG8, ARHGEF11, IFT22, SRRM2, ZNF554, RAB35, PKN1, KIF6, MCF2L2, WDTC1, CHD3, METTL6, PDZD7, F2RL3, ACAT2,
SEC61A1, LRP10, MEIOC, SPIRE2, ANXA11, ANKRD52, GEMIN6, HNRNPUL2, OGFR, CENPB, CYP27C1, SMG5, MFN2, PNPLA6, FBRS, FAM227A, ZNF19, MGAT4B, SLC52A1, IGF2R, FUT1, PPP3R1, HYKK, SFT2D3, ACOT11,
EFCAB12, DNM2, CMC2, PTPA, SEC16A, MTPN, MTFMT, MTA2, ARHGDIA, CSNK1G2, GLYR1, ZNF321P, GTF2IRD2, NACC1, ZNF385C, STPG1, WDR82, TRAF7, ZSWIM7, INO80C, HTN1, UQCRHL, SBNO2, MYO9B, ZNF829,
TSPAN10, CAPNS1, SKI, CHAF1B, MEF2D, XPNPEP3, RAD23B, GTF2IP7, SUN3, HIRA, LINC02210, ADD1, PCDHA9, ADGRD2, INTS1, LRRC59, NUGGC, DRC8, SREBF2, TMC7, MBD2, LRRC36, SKA1, PCDHGA8, CEP43,
CABP4, ASB18, TRIM25, EFCAB3, STAT6, ERGIC1, NELFB, LRRC57, MPRIP, ELF4, CDC42BPB, FBXO48, FER1L5, PCNX3, CLUH, CNGB1, P4HB, MARVELD3, FOXL2NB, RPS6P20, PTGR2, STK3, GTF3C1, MAZ, PSPH,
CANT1, UBTF, NOS2P3, GALR1, ARAP1, PTGES3L, CRIPTO3, PSMB5, ZNF724, DLEU1, ZNF99, ZNF431, TPTE2P2, KRTAP9-6, LRRD1, INGX, MAS1, TBC1D9B, PLXNB2, BCAS4, ZNF738, TFAP4, CCDC122, CCAR2, ZC3H7B,
HNRNPUL2-BSCL2, DNAJB2, SND1, SF1, ACOXL, TRIP12, CYP4F8, FLNA, CSTL1, PPP1R12C, KLC3, COA8, SNRPD1, SLC26A8, TIPIN, DMC1, NOMO2, GP5, HMGN2P46, TSSC2, AMD1P4, STMND1, ELOCP33, SPATA6L, CTDNEP1
